Organism: Mus musculus
Source: miEAA, NPInter mature

microRNAs (15):
mmu-miR-425-3p, mmu-miR-1903, mmu-miR-501-3p, mmu-miR-188-3p, mmu-miR-10b-3p, mmu-miR-10a-3p, mmu-miR-215-5p, mmu-miR-192-5p, mmu-miR-432, mmu-miR-141-3p, mmu-miR-128-3p, mmu-miR-1897-3p, mmu-miR-339-3p, mmu-miR-761, mmu-miR-214-3p

microRNA set: Igdcc3
